Organism: Rattus norvegicus
Source: miEAA, MNDR mature

microRNAs (57):
- rno-miR-124-3p
- rno-miR-126a-3p
- rno-miR-127-3p
- rno-miR-132-3p
- rno-miR-132-5p
- rno-miR-134-5p
- rno-miR-135b-5p
- rno-miR-136-5p
- rno-miR-137-3p
- rno-miR-138-1-3p
- rno-miR-138-5p
- rno-miR-140-3p
- rno-miR-143-3p
- rno-miR-146a-5p
- rno-miR-152-3p
- rno-miR-153-3p
- rno-miR-155-5p
- rno-miR-181a-5p
- rno-miR-185-5p
- rno-miR-190a-5p
- rno-miR-193a-3p
- rno-miR-19a-3p
- rno-miR-203a-3p
- rno-miR-21-5p
- rno-miR-210-3p
- rno-miR-211-5p
- rno-miR-212-3p
- rno-miR-212-5p
- rno-miR-223-3p
- rno-miR-23a-3p
- rno-miR-23b-3p
- rno-miR-24-3p
- rno-miR-27a-3p
- rno-miR-27b-3p
- rno-miR-296-3p
- rno-miR-29a-3p
- rno-miR-301a-3p
- rno-miR-31a-5p
- rno-miR-32-3p
- rno-miR-33-5p
- rno-miR-34a-5p
- rno-miR-351-5p
- rno-miR-379-5p
- rno-miR-380-5p
- rno-miR-383-5p
- rno-miR-466b-2-3p
- rno-miR-466b-3p
- rno-miR-466c-3p
- rno-miR-542-5p
- rno-miR-543-5p
- rno-miR-675-5p
- rno-miR-758-5p
- rno-miR-883-5p
- rno-miR-98-5p
- rno-miR-99a-5p
- rno-miR-9a-3p
- rno-miR-9a-5p

microRNA set: Epilepsy temporal lobe
